# Matrisome

Organism: Mus musculus
Source: Matrisome Project master list (Naba et al. 2012, PMID:22159717)

Genes encoding extracellular matrix and matrix-associated proteins.

Core matrisome (274):
Lama4, Col9a2, Fndc8, Bgn, Col13a1, Zp3, Slit3, Bglap3, Fras1, Hapln2, Creld2, Ltbp2, Fmod, Lama3, Vwce, Ntn5, Lamb2, Mfap1a, Srpx, Ntng1, Hmcn1, Col5a2, Lgi2, Col5a1, Ambn,
Impg2, Col6a3, Col10a1, Fbn2, Igsf10, Bsph1, Vcan, Col3a1, Spon2, Zp3r, Omd, Col4a1, Kera, Hspg2, Reln, Ccn3, Aspn, Epyc, Creld1, Tnn, Ltbp1, Matn1, Fn1, Ccn2, Fgl2,
Vtn, Podn, Prg3, Cilp2, Rspo1, Emilin3, Col4a2, Col28a1, Ltbp3, Col15a1, Igfbp6, Mfge8, Tnfaip6, Ecm1, Lamc2, Lamb3, Nell1, Lum, Agrn, Zp2, Emid1, Col6a6, Amelx, Ncan, Ints14,
Igfals, Pcolce2, Vwa5b2, Egflam, Col8a1, Optc, Col23a1, Lama2, Col12a1, Fgg, Col16a1, Srpx2, Fbln1, Rspo2, Mfap2, Slamf6, Col1a1, Tecta, Esm1, Sparc, Col22a1, Chadl, Nid1, Hapln4, Oit3,
Tinag, Col9a3, Col4a4, Tnr, Fbln5, Vwde, Mfap3, Vit, Otol1, Col6a5, Lamc3, Col19a1, Dmp1, Vwa7, Col5a3, Thbs1, Tectb, Matn2, Podnl1, Ntn4, Col4a3, Crispld1, Cilp, Fgl1, Ecm2,
Fgb, Col8a2, Vwa1, Ltbp4, Tspear, Otogl, Svep1, Gas6, Lgi3, Comp, Col1a2, Mmrn2, Igfbpl1, Matn4, Igfbp3, Col2a1, Col6a4, Lamb1, Dcn, Tnxb, Lgi4, Crispld2, Tgfbi, Col4a6, Vwa5a,
Spock1, Otog, Fga, Lgi1, Col9a1, Ccn5, Mfap1b, Igfbp2, Ogn, Edil3, Smoc2, Col7a1, Crim1, Spon1, Sspo, Ccn1, Adipoq, Prg4, Nepn, Sned1, Ntng2, Col26a1, Col11a2, Col17a1, Bmper,
Lama1, Igfbp4, Emilin2, Fbln2, Mfap5, Dmbt1, Gldn, Postn, Mfap4, Npnt, Colq, Hmcn2, Vwa3b, Sbspon, Abi3bp, Vwa2, Ccn6, Vwf, Coch, Egfem1, Slit2, Hapln1, Slit1, Col18a1, Spp1,
Zp1, Col25a1, Col6a2, Lrg1, Fndc1, Aebp1, Col4a5, Chad, Prelp, Efemp1, Srgn, Acan, Prg2, Kcp, Mmrn1, Thbs3, Col11a1, Thsd4, Igfbp1, Col27a1, Igfbp7, Cthrc1, Dpt, Dspp, Bcan,
Fbn1, Vwa3a, Rspo3, Ccn4, Mepe, Matn3, AW551984, Col6a1, Col24a1, Thbs4, Bsph2, Thbs2, Nyx, Eln, Impg1, Bglap2, Papln, Smoc1, Tinagl1, Col20a1, Pcolce, Spock3, Tnc, Pxdn, Lama5,
Igfbp5, Fbln7, Sparcl1, Ibsp, Ntn3, Nell2, Tsku, Cdcp3, Ndnf, Col14a1, Zpld1, Ntn1, Rspo4, Spock2, Efemp2, Vwa5b1, Nid2, Mgp, Hapln3, Emilin1, Cdcp2, Lamc1, Ints6l, Fndc7

Matrisome-associated (835):
1810010H24Rik, A2m, Adam10, Adam11, Adam12, Adam15, Adam17, Adam18, Adam19, Adam1a, Adam1b, Adam2, Adam20, Adam21, Adam22, Adam23, Adam24, Adam25, Adam26a, Adam26b, Adam28, Adam29, Adam3, Adam30, Adam32,
Adam33, Adam34, Adam39, Adam4, Adam5, Adam6a, Adam6b, Adam7, Adam8, Adam9, Adamdec1, Adamts1, Adamts10, Adamts12, Adamts13, Adamts14, Adamts15, Adamts16, Adamts17, Adamts18, Adamts19, Adamts2, Adamts20, Adamts3, Adamts4,
Adamts5, Adamts6, Adamts7, Adamts8, Adamts9, Adamtsl1, Adamtsl2, Adamtsl3, Adamtsl4, Adamtsl5, Agt, AI182371, Ambp, Amh, Angpt1, Angpt2, Angpt4, Angptl1, Angptl2, Angptl3, Angptl4, Angptl6, Angptl7, Anxa1, Anxa10,
Anxa11, Anxa13, Anxa2, Anxa3, Anxa4, Anxa5, Anxa6, Anxa7, Anxa8, Anxa9, Areg, Artn, Astl, BC048546, BC051665, BC100530, BC117090, Bdnf, Bmp1, Bmp10, Bmp15, Bmp2, Bmp3, Bmp4, Bmp5,
Bmp6, Bmp7, Bmp8a, Bmp8b, Brinp2, Brinp3, Btc, C1qa, C1qb, C1qc, C1ql1, C1ql2, C1ql3, C1ql4, C1qtnf1, C1qtnf12, C1qtnf2, C1qtnf3, C1qtnf4, C1qtnf5, C1qtnf6, C1qtnf7, C1qtnf9, Cbln1, Cbln2,
Cbln3, Cbln4, Ccbe1, Ccl1, Ccl11, Ccl12, Ccl17, Ccl19, Ccl2, Ccl20, Ccl21a, Ccl21b, Ccl21c, Ccl22, Ccl24, Ccl25, Ccl26, Ccl27a, Ccl27al, Ccl28, Ccl3, Ccl4, Ccl5, Ccl6, Ccl7,
Ccl8, Ccl9, Cd109, Cd209a, Cd209b, Cd209d, Cela1, Cela2a, Cela3a, Cela3b, Cfc1, Chrd, Chrdl1, Chrdl2, Clcf1, Clec10a, Clec11a, Clec12a, Clec12b, Clec14a, Clec18a, Clec1a, Clec1b, Clec2d, Clec2e,
Clec2g, Clec2h, Clec2i, Clec2j, Clec2l, Clec3a, Clec3b, Clec4a1, Clec4a2, Clec4a3, Clec4a4, Clec4b1, Clec4b2, Clec4d, Clec4e, Clec4f, Clec4g, Clec4n, Clec5a, Clec7a, Clec9a, Cntf, Colec10, Colec11, Colec12,
Cpn2, Crhbp, Cripto, Crlf1, Crlf3, Crnn, Csf1, Csf2, Csf3, Cspg4, Cspg5, Cst11, Cst12, Cst13, Cst3, Cst5, Cst6, Cst7, Cst8, Cst9, Csta1, Csta2, Csta3, Cstb, Cstdc1,
Cstdc2, Cstdc3, Cstdc4, Cstl1, Ctf1, Ctf2, Cts3, Cts6, Cts7, Cts8, Ctsa, Ctsb, Ctsc, Ctsd, Ctse, Ctsf, Ctsg, Ctsh, Ctsj, Ctsk, Ctsl, Ctsll3, Ctsm, Ctso, Ctsq,
Ctsr, Ctss, Ctsw, Ctsz, Cx3cl1, Cxcl1, Cxcl10, Cxcl11, Cxcl12, Cxcl13, Cxcl14, Cxcl15, Cxcl2, Cxcl3, Cxcl5, Cxcl9, Dhh, Ebi3, Eda, Egf, Egfl6, Egfl7, Egfl8, Egln1, Egln2,
Egln3, Elane, Elfn1, Elfn2, Emcn, Epgn, Epo, Ereg, Erfe, F10, F12, F13a1, F13b, F2, F7, F9, Fam20a, Fam20b, Fam20c, Fasl, Fcna, Fcnb, Fgf1, Fgf10, Fgf11,
Fgf12, Fgf13, Fgf14, Fgf15, Fgf16, Fgf17, Fgf18, Fgf2, Fgf20, Fgf21, Fgf22, Fgf23, Fgf3, Fgf4, Fgf5, Fgf6, Fgf7, Fgf8, Fgf9, Fgfbp1, Fgfbp3, Flg, Flg2, Flt3l, Frem1,
Frem2, Frem3, Frzb, Fst, Fstl1, Fstl3, Gdf1, Gdf10, Gdf11, Gdf15, Gdf2, Gdf3, Gdf5, Gdf6, Gdf7, Gdf9, Gdnf, Gh, Gm13271, Gm13272, Gm13275, Gm13276, Gm13277, Gm13278, Gm13279,
Gm13283, Gm13285, Gm13287, Gm13288, Gm13289, Gm13290, Gm4787, Gm5347, Gm5409, Gm5849, Gpc1, Gpc2, Gpc3, Gpc4, Gpc5, Gpc6, Grem1, Grifin, Habp2, Hbegf, Hcfc1, Hcfc2, Hgf, Hgfac, Hhip,
Hpse, Hpse2, Hpx, Hrg, Hrnr, Htra1, Htra3, Htra4, Hyal1, Hyal2, Hyal3, Hyal4, Hyal5, Hyal6, Ifna1, Ifna11, Ifna12, Ifna13, Ifna14, Ifna15, Ifna16, Ifna2, Ifna4, Ifna5, Ifna6,
Ifna7, Ifna9, Ifnab, Ifnb1, Ifne, Ifng, Ifnk, Ifnz, Igf1, Igf2, Ihh, Il10, Il11, Il12a, Il12b, Il13, Il15, Il16, Il17a, Il17b, Il17c, Il17d, Il17f, Il18, Il19,
Il1a, Il1b, Il1f10, Il1f9, Il1rn, Il2, Il20, Il22, Il23a, Il24, Il25, Il3, Il34, Il36a, Il36b, Il36rn, Il4, Il5, Il6, Il7, Il9, Inha, Inhba, Inhbb, Inhbc,
Inhbe, Ins1, Ins2, Insl3, Insl5, Insl6, Ism1, Ism2, Itih1, Itih2, Itih3, Itih4, Itih5, Itln1, Itlnb, Kazald1, Kitl, Kng1, Kng2, Ky, Lefty1, Lefty2, Lep, Lgals1, Lgals12,
Lgals2, Lgals3, Lgals4, Lgals6, Lgals7, Lgals8, Lgals9, Lgalsl, Lif, Lman1, Lman1l, Lox, Loxl1, Loxl2, Loxl3, Loxl4, Lta, Ltb, Masp1, Masp2, Mbl1, Mbl2, Mdk, Megf10, Megf11,
Megf6, Megf8, Megf9, Mep1a, Mep1b, Mmp10, Mmp11, Mmp12, Mmp13, Mmp14, Mmp15, Mmp16, Mmp17, Mmp19, Mmp1a, Mmp1b, Mmp2, Mmp20, Mmp21, Mmp23, Mmp24, Mmp25, Mmp27, Mmp28, Mmp3,
Mmp7, Mmp8, Mmp9, Mst1, Mstn, Muc1, Muc13, Muc15, Muc16, Muc17, Muc19, Muc2, Muc20, Muc21, Muc4, Muc5ac, Muc5b, Muc6, Mucl1, Mug2, Ngf, Ngly1, Nodal, Nrg1, Nrg2,
Nrg3, Nrg4, Nrtn, Ntf3, Ntf5, Ogfod1, Ogfod2, Osm, Ovgp1, P3h1, P3h2, P3h3, P4ha1, P4ha2, P4ha3, P4htm, Pamr1, Pappa, Pappa2, Parm1, Pcsk5, Pcsk6, Pdgfa, Pdgfb, Pdgfc,
Pdgfd, Pf4, Pgf, Pik3ip1, Plat, Plau, Plg, Plod1, Plod2, Plod3, Plxdc1, Plxdc2, Plxna1, Plxna2, Plxna3, Plxna4, Plxnb1, Plxnb2, Plxnb3, Plxnc1, Plxnd1, Ppbp, Prl, Prl2a1, Prl2b1,
Prl2c1, Prl2c2, Prl2c3, Prl2c4, Prl2c5, Prl3a1, Prl3b1, Prl3c1, Prl3d1, Prl3d2, Prl3d3, Prl4a1, Prl5a1, Prl6a1, Prl7a1, Prl7a2, Prl7b1, Prl7c1, Prl7d1, Prl8a1, Prl8a2, Prl8a6, Prl8a8, Prl8a9, Prol1,
Prss1, Prss12, Prss1l, Prss2, Prss3, Prss3l, Pspn, Ptn, Pzp2, Reg1, Reg2, Reg3a, Reg3b, Reg3d, Reg3g, Reg4, Rptn, S100a1, S100a10, S100a11, S100a13, S100a14, S100a16, S100a2, S100a3,
S100a4, S100a5, S100a6, S100a7a, S100a8, S100a9, S100b, S100g, S100z, Scube1, Scube2, Scube3, Sdc1, Sdc2, Sdc3, Sdc4, Sema3a, Sema3b, Sema3c, Sema3d, Sema3e, Sema3f, Sema3g, Sema4a, Sema4b,
Sema4c, Sema4d, Sema4f, Sema4g, Sema5a, Sema5b, Sema6a, Sema6b, Sema6c, Sema6d, Sema7a, Serpina10, Serpina11, Serpina12, Serpina1a, Serpina1b, Serpina1c, Serpina1d, Serpina1e, Serpina1f, Serpina3a, Serpina3b, Serpina3c, Serpina3f, Serpina3g,
Serpina3k, Serpina3m, Serpina3n, Serpina5, Serpina6, Serpina7, Serpina9, Serpinb10, Serpinb11, Serpinb12, Serpinb13, Serpinb1a, Serpinb1b, Serpinb1c, Serpinb2, Serpinb3a, Serpinb3b, Serpinb3c, Serpinb3d, Serpinb5, Serpinb6a, Serpinb6b, Serpinb6c, Serpinb6d, Serpinb7,
Serpinb8, Serpinb9, Serpinb9b, Serpinb9c, Serpinb9d, Serpinb9e, Serpinb9f, Serpinb9g, Serpinc1, Serpind1, Serpine1, Serpine2, Serpine3, Serpinf1, Serpinf2, Serping1, Serpinh1, Serpini1, Serpini2, Sfrp1, Sfrp2, Sfrp4, Sfrp5, Sfta2, Sftpa1,
Sftpb, Sftpc, Sftpd, Shh, Slpi, Spam1, Spinkl, St14, Stfa1, Stfa2, Stfa2l1, Stfa3, Sulf1, Sulf2, Tchh, Tchhl1, Tgfa, Tgfb1, Tgfb2, Tgfb3, Tgm1, Tgm2, Tgm3, Tgm4, Tgm5,
Tgm6, Tgm7, Thpo, Timp1, Timp2, Timp3, Timp4, Tll1, Tll2, Tmprss15, Tnf, Tnfsf10, Tnfsf11, Tnfsf12, Tnfsf13, Tnfsf13b, Tnfsf14, Tnfsf15, Tnfsf18, Tnfsf4, Tnfsf8, Tnfsf9, Tnfsfm13, Tpbpa, Tpbpb,
Tpo, Try10, Try4, Try5, U06147, Vegfa, Vegfb, Vegfc, Vegfd, Vwc2, Vwc2l, Wfikkn1, Wfikkn2, Wif1, Wnt1, Wnt10a, Wnt10b, Wnt11, Wnt16, Wnt2, Wnt2b, Wnt3, Wnt3a, Wnt4, Wnt5a,
Wnt5b, Wnt6, Wnt7a, Wnt7b, Wnt8a, Wnt8b, Wnt9a, Wnt9b, Xcl1, Zpld2

Child terms with annotated genes: Core matrisome (274); Matrisome-associated (835)
